# PD227877

Organism: Homo sapiens
Source: Probes & Drugs

Targets (6):
- KMT2A (lysine methyltransferase 2A): biochemical pActivity 4.5
- FTL (ferritin light chain): biochemical pActivity 4.6
- LMNA (lamin A/C): biochemical pActivity 4.7
- MEN1 (menin 1): biochemical pActivity 4.5
- MAPK1 (mitogen-activated protein kinase 1): biochemical pActivity 4.6
- LEF: biochemical pActivity 5.5
